Phenotype: increased susceptibility to viral infection induced morbidity/mortality
Species: Mus musculus
Database: Mouse Genome Informatics, Mammalian Phenotype annotations of single-gene genotypes
Description: increased likelihood that an organism will display the expected moribund state caused by a viral invasion or from components of or toxins produced by a virus
Identifier: MP:0009791
Synonyms: decreased resistance to viral infection induced morbidity/mortality; increased sensitivity to viral infection induced morbidity/mortality; increased viral infection induced morbidity/mortality
Parent terms: is a increased susceptibility to viral infection; is a increased susceptibility to infection induced morbidity/mortality
Child terms with annotated genes: increased susceptibility to Riboviria infection induced morbidity/mortality (55); increased susceptibility to Herpesvirales infection induced morbidity/mortality (25); increased susceptibility to Ortervirales infection induced morbidity/mortality (1); increased susceptibility to Poxviridae infection induced morbidity/mortality (6)

Genes whose perturbation gives this phenotype (6):
- Lrrc8e (leucine rich repeat containing 8 family, member E): Lrrc8e<em1Bcgen>/Lrrc8e<em1Bcgen> PMID:32277911
- Prf1 (perforin 1 (pore forming protein)): Prf1<tm1Sdz>/Prf1<tm1Sdz> PMID:23160464
- Rdur (RIG-I dependent antiviral response regulator RNA): Rdur<em1Jiche>/Rdur<em1Jiche> PMID:34054851
- Rnf115 (ring finger protein 115): Rnf115<em1Gpt>/Rnf115<em1Gpt> PMID:33139700
- Snrnp40 (small nuclear ribonucleoprotein 40 (U5)): Snrnp40<em1Btlr>/Snrnp40<swp> PMID:31427773
- Tyk2 (tyrosine kinase 2): Tyk2<tm1Biat>/Tyk2<tm1Biat> PMID:11070173

Further genes annotated to more specific terms (71):
- Ace2 (angiotensin converting enzyme 2)
- Agbl4 (ATP/GTP binding protein-like 4)
- Agbl5 (ATP/GTP binding protein-like 5)
- Bpifa1 (BPI fold containing family A, member 1)
- Ccr1 (C-C motif chemokine receptor 1)
- Ccr2 (C-C motif chemokine receptor 2)
- Cgas (cyclic GMP-AMP synthase)
- Cimap2 (ciliary microtubule associated protein 2)
- Cxcr4 (C-X-C motif chemokine receptor 4)
- Ddx60 (DExD/H box helicase 60)
- Dhx58 (DExH-box helicase 58)
- Diaph1 (diaphanous related formin 1)
- Dpp4 (dipeptidylpeptidase 4)
- Ebi3 (Epstein-Barr virus induced gene 3)
- Egfr (epidermal growth factor receptor)
- Flt3 (FMS-like tyrosine kinase 3)
- Foxn1 (forkhead box N1)
- Gsdmd (gasdermin D)
- Gt(ROSA)26Sor (gene trap ROSA 26, Philippe Soriano)
- Hcfc2 (host cell factor C2)
- Ifit1 (interferon-induced protein with tetratricopeptide repeats 1)
- Ifit2 (interferon-induced protein with tetratricopeptide repeats 2)
- Ifitm3 (interferon induced transmembrane protein 3)
- Ifnar1 (interferon (alpha and beta) receptor 1)
- Ifng (interferon gamma)
- Ifngr1 (interferon gamma receptor 1)
- Il15 (interleukin 15)
- Il34 (interleukin 34)
- Il36g (interleukin 36G)
- Irf7 (interferon regulatory factor 7)
- Kcnj8 (potassium inwardly-rectifying channel, subfamily J, member 8)
- Lrrc55os (leucine rich repeat containing 55, opposite strand)
- Lst1 (leukocyte specific transcript 1)
- Mavs (mitochondrial antiviral signaling protein)
- Mmp9 (matrix metallopeptidase 9)
- Msr1 (macrophage scavenger receptor 1)
- Muc4 (mucin 4)
- Myd88 (myeloid differentiation primary response gene 88)
- Ncr1 (natural cytotoxicity triggering receptor 1)
- Neurl3 (neuralized E3 ubiquitin protein ligase 3)
- Nlrp6 (NLR family, pyrin domain containing 6)
- Nlrp9b (NLR family, pyrin domain containing 9B)
- Plat (plasminogen activator, tissue)
- Ptgdr (prostaglandin D receptor)
- Rigi (RNA sensor RIG-I)
- Rnf144a (ring finger protein 144A)
- Sarm1 (sterile alpha and HEAT/Armadillo motif containing 1)
- Selenok (selenoprotein K)
- Serpine1 (serine (or cysteine) peptidase inhibitor, clade E, member 1)
- Sertad3 (SERTA domain containing 3)
- Sfn (stratifin)
- Slfn2 (schlafen 2)
- Socs4 (suppressor of cytokine signaling 4)
- Stat1 (signal transducer and activator of transcription 1)
- Stat2 (signal transducer and activator of transcription 2)
- Sting1 (stimulator of interferon response cGAMP interactor 1)
- Ticam1 (TIR domain containing adaptor molecule 1)
- Tlr3 (toll-like receptor 3)
- Tlr4 (toll-like receptor 4)
- Tlr9 (toll-like receptor 9)
- Trim14 (tripartite motif-containing 14)
- Trim35 (tripartite motif-containing 35)
- Trim41 (tripartite motif-containing 41)
- Trim65 (tripartite motif-containing 65)
- Ubl7 (ubiquitin-like 7 (bone marrow stromal cell-derived))
- Usp20 (ubiquitin specific peptidase 20)
- Xaf1 (XIAP associated factor 1)
- Zc3h7ait
- Zcchc3 (zinc finger, CCHC domain containing 3)
- Zdhhc1 (zinc finger, DHHC domain containing 1)
- Zup1 (zinc finger containing ubiquitin peptidase 1)
